Organism: Mus musculus
Source: TransmiR v3, ChIP-seq

Level 1: binding at a predicted promoter (179):
mmu-mir-6340, mmu-mir-12202, mmu-mir-713, mmu-mir-6376, mmu-mir-12185, mmu-mir-7057, mmu-mir-1893, mmu-mir-3083, mmu-mir-12199, mmu-mir-7084, mmu-mir-5615-1, mmu-mir-15b, mmu-mir-652, mmu-mir-670, mmu-mir-1942, mmu-mir-721, mmu-mir-12186, mmu-mir-7119, mmu-mir-1199, mmu-mir-7673, mmu-mir-3089, mmu-mir-6972, mmu-mir-12187, mmu-mir-3093, mmu-mir-7118,
mmu-mir-6390, mmu-mir-1933, mmu-mir-8111, mmu-mir-12181, mmu-mir-6412, mmu-mir-1970c, mmu-mir-1945, mmu-mir-5627, mmu-mir-6374, mmu-mir-7086, mmu-mir-6995, mmu-mir-1954, mmu-mir-7649, mmu-mir-1946b, mmu-mir-1948, mmu-mir-3962, mmu-mir-6974, mmu-mir-6934, mmu-mir-3086, mmu-mir-3065, mmu-mir-26a-1, mmu-mir-7671, mmu-mir-6347, mmu-mir-8120, mmu-mir-129-2,
mmu-mir-7658, mmu-mir-27b, mmu-mir-12206, mmu-mir-1962, mmu-mir-132, mmu-mir-5103, mmu-mir-7008, mmu-mir-466j, mmu-mir-125b-2, mmu-mir-7659, mmu-mir-8099-1, mmu-mir-338, mmu-mir-1231, mmu-mir-5136, mmu-mir-7047, mmu-mir-7235, mmu-mir-504, mmu-mir-3547, mmu-mir-7085, mmu-mir-7240, mmu-mir-7220, mmu-mir-6236, mmu-mir-142b, mmu-mir-34a, mmu-mir-7688,
mmu-mir-6369, mmu-mir-5135, mmu-mir-126a, mmu-mir-6546, mmu-mir-8115, mmu-mir-7058, mmu-mir-24-1, mmu-mir-3083b, mmu-mir-497b, mmu-mir-6961, mmu-mir-762, mmu-mir-6914, mmu-mir-874, mmu-mir-1901, mmu-mir-1970b, mmu-mir-1968, mmu-mir-6926, mmu-mir-10a, mmu-mir-12192, mmu-mir-23b, mmu-mir-12191, mmu-mir-3074-2, mmu-mir-34c, mmu-mir-3473c, mmu-mir-130c,
mmu-mir-7023, mmu-mir-12196, mmu-mir-702, mmu-mir-12193, mmu-mir-695, mmu-mir-3100, mmu-mir-7044, mmu-mir-199a-2, mmu-mir-1941, mmu-mir-139, mmu-mir-3102, mmu-mir-7088, mmu-mir-212, mmu-mir-8113, mmu-mir-7653, mmu-mir-1902, mmu-mir-1932, mmu-mir-1963, mmu-mir-8109, mmu-mir-129b, mmu-mir-5620, mmu-mir-5129, mmu-mir-6398, mmu-mir-342, mmu-mir-5119,
mmu-mir-7019, mmu-mir-12197, mmu-mir-3960, mmu-mir-7040, mmu-mir-5104, mmu-mir-7655, mmu-mir-763, mmu-mir-497a, mmu-mir-6915, mmu-mir-101c, mmu-mir-28a, mmu-mir-6361, mmu-mir-8119, mmu-mir-5112, mmu-mir-12180, mmu-mir-1900, mmu-mir-7011, mmu-mir-7656, mmu-mir-5624, mmu-mir-7225, mmu-mir-16-2, mmu-mir-6980, mmu-mir-195a, mmu-mir-484, mmu-mir-7012,
mmu-mir-214, mmu-mir-151, mmu-mir-5104b, mmu-mir-219a-1, mmu-mir-34b, mmu-mir-6982, mmu-mir-350, mmu-mir-6372, mmu-mir-12188, mmu-mir-9-1, mmu-mir-1668, mmu-mir-8096, mmu-mir-2861, mmu-mir-7687, mmu-mir-146b, mmu-mir-6981, mmu-mir-138-2, mmu-mir-1934, mmu-mir-718, mmu-mir-6957, mmu-mir-6919, mmu-mir-6927, mmu-mir-615, mmu-mir-12201, mmu-mir-688,
mmu-mir-1907, mmu-mir-6396, mmu-mir-8091, mmu-mir-3473e

Level 2: binding at a promoter supported by high-throughput data (409):
mmu-let-7a-1, mmu-let-7d, mmu-let-7e, mmu-let-7f-1, mmu-let-7f-2, mmu-let-7g, mmu-let-7i, mmu-mir-101a, mmu-mir-101b, mmu-mir-103-1, mmu-mir-103-2, mmu-mir-106b, mmu-mir-107, mmu-mir-1190, mmu-mir-1191a, mmu-mir-1192, mmu-mir-1249, mmu-mir-125a, mmu-mir-128-1, mmu-mir-1291, mmu-mir-1306, mmu-mir-130b, mmu-mir-140, mmu-mir-142a, mmu-mir-146a,
mmu-mir-147, mmu-mir-148a, mmu-mir-148b, mmu-mir-155, mmu-mir-15a, mmu-mir-16-1, mmu-mir-17, mmu-mir-181a-1, mmu-mir-181a-2, mmu-mir-181b-1, mmu-mir-181b-2, mmu-mir-1839, mmu-mir-1843a, mmu-mir-1843b, mmu-mir-185, mmu-mir-186, mmu-mir-188, mmu-mir-1892, mmu-mir-1894, mmu-mir-1898, mmu-mir-18a, mmu-mir-191, mmu-mir-1929, mmu-mir-1930, mmu-mir-1931,
mmu-mir-1938, mmu-mir-193a, mmu-mir-1943, mmu-mir-1947, mmu-mir-1949, mmu-mir-1950, mmu-mir-1956, mmu-mir-1957a, mmu-mir-1958, mmu-mir-1960, mmu-mir-1964, mmu-mir-1967, mmu-mir-1981, mmu-mir-1982, mmu-mir-199a-1, mmu-mir-19a, mmu-mir-19b-1, mmu-mir-1b, mmu-mir-207, mmu-mir-20a, mmu-mir-210, mmu-mir-219b, mmu-mir-219c, mmu-mir-21a, mmu-mir-22,
mmu-mir-221, mmu-mir-222, mmu-mir-223, mmu-mir-23a, mmu-mir-24-2, mmu-mir-25, mmu-mir-26a-2, mmu-mir-26b, mmu-mir-27a, mmu-mir-29a, mmu-mir-29b-1, mmu-mir-29b-2, mmu-mir-29c, mmu-mir-301a, mmu-mir-301b, mmu-mir-3057, mmu-mir-3058, mmu-mir-3060, mmu-mir-3061, mmu-mir-3062, mmu-mir-3064, mmu-mir-3066, mmu-mir-3069, mmu-mir-3076, mmu-mir-3077,
mmu-mir-3082, mmu-mir-3084-1, mmu-mir-3084-2, mmu-mir-3087, mmu-mir-3088, mmu-mir-3091, mmu-mir-3092, mmu-mir-3094, mmu-mir-3097, mmu-mir-3098, mmu-mir-30a, mmu-mir-30c-1, mmu-mir-30c-2, mmu-mir-30d, mmu-mir-30e, mmu-mir-3101, mmu-mir-3103, mmu-mir-3112, mmu-mir-3113, mmu-mir-32, mmu-mir-320, mmu-mir-322, mmu-mir-324, mmu-mir-326, mmu-mir-33,
mmu-mir-330, mmu-mir-331, mmu-mir-339, mmu-mir-340, mmu-mir-343, mmu-mir-345, mmu-mir-3473a, mmu-mir-3473d, mmu-mir-3473g, mmu-mir-3474, mmu-mir-351, mmu-mir-3535, mmu-mir-3569, mmu-mir-3572, mmu-mir-361, mmu-mir-3618, mmu-mir-362, mmu-mir-3971, mmu-mir-423, mmu-mir-425, mmu-mir-450a-1, mmu-mir-450a-2, mmu-mir-450b, mmu-mir-491, mmu-mir-499,
mmu-mir-500, mmu-mir-501, mmu-mir-503, mmu-mir-5046, mmu-mir-5098, mmu-mir-5100, mmu-mir-5101, mmu-mir-5106, mmu-mir-5107, mmu-mir-511, mmu-mir-5113, mmu-mir-5114, mmu-mir-5116, mmu-mir-5121, mmu-mir-5122, mmu-mir-5123, mmu-mir-5124a, mmu-mir-5125, mmu-mir-5128, mmu-mir-5130, mmu-mir-5131, mmu-mir-5132, mmu-mir-5133, mmu-mir-5134, mmu-mir-532,
mmu-mir-542, mmu-mir-546, mmu-mir-5616, mmu-mir-5618, mmu-mir-5619, mmu-mir-5621, mmu-mir-5622, mmu-mir-5623, mmu-mir-5625, mmu-mir-6345, mmu-mir-6352, mmu-mir-6359, mmu-mir-6371, mmu-mir-6391, mmu-mir-6392, mmu-mir-6399, mmu-mir-6403, mmu-mir-6407, mmu-mir-6418, mmu-mir-6516, mmu-mir-6541, mmu-mir-664, mmu-mir-671, mmu-mir-6769b, mmu-mir-677,
mmu-mir-678, mmu-mir-687, mmu-mir-6896, mmu-mir-6897, mmu-mir-6898, mmu-mir-6899, mmu-mir-6900, mmu-mir-6902, mmu-mir-6903, mmu-mir-6904, mmu-mir-6905, mmu-mir-6907, mmu-mir-6908, mmu-mir-6909, mmu-mir-6910, mmu-mir-6911, mmu-mir-6912, mmu-mir-6913, mmu-mir-6916, mmu-mir-6918, mmu-mir-692-1, mmu-mir-6920, mmu-mir-6921, mmu-mir-6922, mmu-mir-6925,
mmu-mir-6928, mmu-mir-6929, mmu-mir-693, mmu-mir-6930, mmu-mir-6931, mmu-mir-6935, mmu-mir-6937, mmu-mir-6938, mmu-mir-6940, mmu-mir-6942, mmu-mir-6943, mmu-mir-6946, mmu-mir-6947, mmu-mir-6948, mmu-mir-6951, mmu-mir-6952, mmu-mir-6953, mmu-mir-6954, mmu-mir-6955, mmu-mir-6956, mmu-mir-6958, mmu-mir-6959, mmu-mir-6960, mmu-mir-6962, mmu-mir-6963,
mmu-mir-6964, mmu-mir-6965, mmu-mir-6966, mmu-mir-6967-1, mmu-mir-6967-2, mmu-mir-6968, mmu-mir-697, mmu-mir-6970, mmu-mir-6971, mmu-mir-6975, mmu-mir-6976, mmu-mir-6977, mmu-mir-6978, mmu-mir-6979, mmu-mir-698, mmu-mir-6983, mmu-mir-6984, mmu-mir-6985, mmu-mir-6986, mmu-mir-6987, mmu-mir-6988, mmu-mir-6989, mmu-mir-6990, mmu-mir-6992, mmu-mir-6993,
mmu-mir-6994, mmu-mir-6997, mmu-mir-6998, mmu-mir-6999, mmu-mir-700, mmu-mir-7001, mmu-mir-7002, mmu-mir-7003, mmu-mir-7009, mmu-mir-7013, mmu-mir-7014, mmu-mir-7015, mmu-mir-7016, mmu-mir-7017, mmu-mir-7018, mmu-mir-7020, mmu-mir-7021, mmu-mir-7022, mmu-mir-7024, mmu-mir-7026, mmu-mir-7028, mmu-mir-7029, mmu-mir-7030, mmu-mir-7031, mmu-mir-7033,
mmu-mir-7034, mmu-mir-7035, mmu-mir-7036a, mmu-mir-7036b, mmu-mir-7037, mmu-mir-7038, mmu-mir-704, mmu-mir-7041, mmu-mir-7042, mmu-mir-7043, mmu-mir-7045, mmu-mir-7046, mmu-mir-7048, mmu-mir-7049, mmu-mir-705, mmu-mir-7050, mmu-mir-7051, mmu-mir-7052, mmu-mir-7053, mmu-mir-7054, mmu-mir-7059, mmu-mir-706, mmu-mir-7060, mmu-mir-7061, mmu-mir-7062,
mmu-mir-7063, mmu-mir-7064, mmu-mir-7065, mmu-mir-7067, mmu-mir-7068, mmu-mir-7069, mmu-mir-707, mmu-mir-7070, mmu-mir-7071, mmu-mir-7073, mmu-mir-7074, mmu-mir-7075, mmu-mir-7077, mmu-mir-7078, mmu-mir-7079, mmu-mir-7081, mmu-mir-7082, mmu-mir-7083, mmu-mir-7087, mmu-mir-7089, mmu-mir-709, mmu-mir-7090, mmu-mir-7091, mmu-mir-7092, mmu-mir-7093,
mmu-mir-7115, mmu-mir-7116, mmu-mir-719, mmu-mir-7212, mmu-mir-7219, mmu-mir-7227, mmu-mir-7236, mmu-mir-7237, mmu-mir-7238, mmu-mir-744, mmu-mir-7578, mmu-mir-761, mmu-mir-7646, mmu-mir-7647, mmu-mir-7648, mmu-mir-7650, mmu-mir-7651, mmu-mir-7652, mmu-mir-7654, mmu-mir-7661, mmu-mir-7662, mmu-mir-7663, mmu-mir-7664, mmu-mir-7665, mmu-mir-7667,
mmu-mir-7668, mmu-mir-7669, mmu-mir-7670, mmu-mir-7674, mmu-mir-7675, mmu-mir-7676-2, mmu-mir-7677, mmu-mir-7678, mmu-mir-7682, mmu-mir-7683, mmu-mir-7a-1, mmu-mir-8092, mmu-mir-8093, mmu-mir-8094, mmu-mir-8095, mmu-mir-8097, mmu-mir-8098, mmu-mir-8101, mmu-mir-8102, mmu-mir-8104, mmu-mir-8106, mmu-mir-8107, mmu-mir-8108, mmu-mir-8112, mmu-mir-8114,
mmu-mir-8118, mmu-mir-872, mmu-mir-877, mmu-mir-879, mmu-mir-92a-1, mmu-mir-93, mmu-mir-9769, mmu-mir-98, mmu-mir-99b

Transcription factor: Usf2 (upstream transcription factor 2)
